# gynecomastia

Organism: Mus musculus
Source: Alliance of Genome Resources disease annotations
Evidence codes: IEA electronic annotation

A disorder of sexual development that is characterized by enlargement or swelling of male breast tissue resulting from elevated male estrogen levels or imbalanced estrogen and testosterone levels.

Associated genes (3):
- Hsd17b3 (hydroxysteroid (17-beta) dehydrogenase 3): implicated via orthology, IEA based on IFA38 (Sce)
- Hsd17b12 (hydroxysteroid (17-beta) dehydrogenase 12): implicated via orthology, IEA based on IFA38 (Sce)
- Hsdl1 (hydroxysteroid dehydrogenase like 1): implicated via orthology, IEA based on IFA38 (Sce)

Further genes annotated to more specific terms (4):
- Cyp19a1 (cytochrome P450, family 19, subfamily a, polypeptide 1)
- Hdac8 (histone deacetylase 8)
- Hsd17b4 (hydroxysteroid (17-beta) dehydrogenase 4)
- Las1l (LAS1-like (S. cerevisiae))

Identifier: DOID:12698
Synonyms: Adolescent Gynecomastia; Male Breast Enlargement
Parent terms: is a disorder of sexual development; is a breast disease
Child terms with annotated genes: Wilson-Turner syndrome (2); aromatase excess syndrome (1); 17-beta hydroxysteroid dehydrogenase 3 deficiency (2)
